Organism: Homo sapiens
Source: Harmonizome dataset COMPARTMENTS Text-mining Protein Localization Evidence Scores
Set type: cellular component
Association: protein-cellular component associations from automated text-mining of biomedical literature
Measurement: association by text-mining

Genes (10):
TBC1D14, USE1, VAMP3, STX4, SNAP23, YKT6, STXBP3, CDC16, ULK1, NSF

Gene list: recycling endosome membrane
The lipid bilayer surrounding a recycling endosome. (Gene Ontology, GO_0055038)
